Organism: Mus musculus
Source: miEAA, GO Annotations indirect mature

microRNAs (92):
- mmu-let-7b-5p
- mmu-let-7e-5p
- mmu-let-7i-5p
- mmu-miR-101a-3p
- mmu-miR-101b-3p
- mmu-miR-106a-5p
- mmu-miR-106b-5p
- mmu-miR-107-3p
- mmu-miR-1187
- mmu-miR-1188-5p
- mmu-miR-1198-5p
- mmu-miR-124-3p
- mmu-miR-125a-5p
- mmu-miR-125b-5p
- mmu-miR-129-5p
- mmu-miR-136-5p
- mmu-miR-142a-3p
- mmu-miR-144-3p
- mmu-miR-146a-5p
- mmu-miR-149-5p
- mmu-miR-150-5p
- mmu-miR-17-3p
- mmu-miR-17-5p
- mmu-miR-181a-5p
- mmu-miR-181b-5p
- mmu-miR-182-5p
- mmu-miR-1942
- mmu-miR-1946a
- mmu-miR-1946b
- mmu-miR-199a-5p
- mmu-miR-19a-3p
- mmu-miR-1b-5p
- mmu-miR-203-3p
- mmu-miR-20a-5p
- mmu-miR-20b-5p
- mmu-miR-210-3p
- mmu-miR-223-3p
- mmu-miR-23a-3p
- mmu-miR-23b-3p
- mmu-miR-26a-5p
- mmu-miR-27a-3p
- mmu-miR-296-3p
- mmu-miR-298-5p
- mmu-miR-3065-5p
- mmu-miR-3082-5p
- mmu-miR-3097-5p
- mmu-miR-31-5p
- mmu-miR-323-5p
- mmu-miR-329-3p
- mmu-miR-335-3p
- mmu-miR-338-5p
- mmu-miR-340-5p
- mmu-miR-342-3p
- mmu-miR-351-5p
- mmu-miR-362-3p
- mmu-miR-376b-3p
- mmu-miR-410-5p
- mmu-miR-425-5p
- mmu-miR-466a-5p
- mmu-miR-466b-3p
- mmu-miR-466c-3p
- mmu-miR-466d-5p
- mmu-miR-466e-5p
- mmu-miR-466f-3p
- mmu-miR-466h-3p
- mmu-miR-466h-5p
- mmu-miR-466i-3p
- mmu-miR-466i-5p
- mmu-miR-466j
- mmu-miR-466k
- mmu-miR-466l-5p
- mmu-miR-466m-3p
- mmu-miR-466m-5p
- mmu-miR-466n-5p
- mmu-miR-466o-3p
- mmu-miR-466p-3p
- mmu-miR-466p-5p
- mmu-miR-466q
- mmu-miR-467f
- mmu-miR-489-3p
- mmu-miR-5101
- mmu-miR-511-3p
- mmu-miR-5627-5p
- mmu-miR-669c-3p
- mmu-miR-669f-3p
- mmu-miR-669m-5p
- mmu-miR-698-3p
- mmu-miR-7017-5p
- mmu-miR-7b-5p
- mmu-miR-871-5p
- mmu-miR-93-5p
- mmu-miR-98-5p

microRNA set: positive regulation of cytokine production involved in inflammatory response (GO:1900017)
